Organism: Homo sapiens
Source: Harmonizome dataset Roadmap Epigenomics Histone Modification Site Profiles
Set type: histone modification site profile
Association: gene-histone modification site profile associations by modification of histone near gene in cell or tissue
Measurement: histone DNA-binding by ChIP-seq

Genes (2160):
A4GALT, AASDH, AASDHPPT, ABAT, ABCA17P, ABCA3, ABCA5, ABCB10, ABCB7, ABCB8, ABCC4, ABCD3, ABCD4, ABCG2, ABHD11, ABHD18, ABHD6, ABITRAM, ABL1, ABL2, ABLIM2, ABLIM3, ABRAXAS1, ABTB1, ABTB2,
ACADS, ACADVL, ACAP3, ACAT2, ACBD4, ACCS, ACER2, ACER3, ACIN1, ACO1, ACOT4, ACOT8, ACOX1, ACOXL, ACP1, ACP2, ACRBP, ACSF2, ACSL1, ACSL3, ACSM3, ACSS1, ACSS2, ACTN2, ACTR10,
ACTR3B, ACTR5, ACVR1C, ACY3, ACYP1, ADAM15, ADAM22, ADAM23, ADAM8, ADAMTS1, ADAMTSL5, ADAP1, ADAR, ADAT2, ADCY3, ADGRA2, ADGRL1, ADH5, ADI1, ADIPOR2, ADPRH, ADPRS, ADRA2A, AFG1L, AFG3L1P,
AFG3L2, AFMID, AFTPH, AGBL3, AGGF1, AGL, AGO3, AGRN, AHCYL2, AHDC1, AHI1, AHSA1, AIDA, AIF1L, AIMP2, AIRIM, AK8, AKAP10, AKAP5, AKAP7, AKAP9, AKIP1, AKR1B1, AKR7A2, AKR7A3,
AKT1S1, AKTIP, ALAS1, ALDH18A1, ALDH1A2, ALDH1B1, ALDH1L2, ALDH2, ALDH3A2, ALDH4A1, ALDH5A1, ALG1, ALG10, ALG11, ALG14, ALG3, ALG6, ALG8, ALKBH1, ALKBH3, ALKBH6, ALKBH8, ALS2, ALS2CL, ALX4,
AMDHD1, AMER1, AMFR, AMMECR1L, AMOT, ANAPC13, ANAPC2, ANGEL2, ANGPTL4, ANKDD1A, ANKRA2, ANKRD16, ANKRD18B, ANKRD18DP, ANKRD20A5P, ANKRD27, ANKRD28, ANKRD29, ANKRD31, ANKRD33B, ANKRD35, ANKRD36, ANKRD36B, ANKRD40, ANKRD42,
ANKRD46, ANKRD49, ANKRD50, ANKRD53, ANKRD6, ANKRD63, ANKRD9, ANO10, ANPEP, ANXA2R, ANXA4, ANXA7, AOPEP, AOX1, AP1AR, AP1M1, AP1S1, AP1S2, AP2A1, AP3B2, AP4E1, AP4S1, AP5Z1, APAF1, APBA1,
APBB3, APC, APEH, APEX1, APEX2, APH1B, APIP, APLN, APLP2, APOBEC3C, APOBEC3F, APOBR, APOC1, APOM, APOO, APOOL, APTX, AQP11, ARB2A, AREL1, ARF4, ARFGEF1, ARFGEF2, ARFGEF3, ARFIP1,
ARFRP1, ARG2, ARHGAP1, ARHGAP10, ARHGAP12, ARHGAP18, ARHGAP21, ARHGAP22, ARHGAP23, ARHGAP26, ARHGAP45, ARHGEF12, ARHGEF16, ARHGEF3, ARHGEF37, ARHGEF40, ARHGEF7, ARID3A, ARIH2, ARL1, ARL11, ARL15, ARL4A, ARL6, ARMC2,
ARMC3, ARMC6, ARMH4, ARPC4, ARPC4-TTLL3, ARRB1, ARRDC2, ARRDC4, ARSJ, ARSK, ART5, ASAP2, ASAP3, ASB13, ASB3, ASB8, ASCC1, ASCC2, ASCL2, ASF1B, ASH2L, ASL, ASNS, ASPHD2, ASRGL1,
ASS1, ATAD2, ATAD2B, ATAD3A, ATE1, ATG10, ATG101, ATG14, ATG2A, ATG2B, ATG3, ATG4A, ATG4C, ATG4D, ATIC, ATM, ATMIN, ATN1, ATOSA, ATOSB, ATP10D, ATP1A1-AS1, ATP2C1, ATP5MC1, ATP5MC2,
ATP5ME, ATP5MG, ATP5MJ, ATP5PF, ATP6AP1, ATP6V0A1, ATP6V1C1, ATP6V1D, ATP6V1F, ATP8B2, ATP8B3, ATP9B, ATPAF2, ATRAID, ATRNL1, ATRX, ATXN7L1, AUNIP, AUP1, AURKB, AUTS2, AVEN, AXDND1, B3GALNT2, B3GALT6,
B3GAT3, B3GLCT, B3GNT4, B4GALNT3, B4GALT6, B9D1, B9D2, BABAM1, BACC1, BACE1, BAD, BAG4, BAIAP2, BAIAP2L1, BAP1, BAX, BBIP1, BBOF1, BBS1, BBS10, BBS12, BBS2, BBS4, BBS5, BBS9,
BCAR3, BCAS3, BCAT2, BCCIP, BCKDHB, BCL11A, BCL2L12, BCL6B, BCL7A, BCORP1, BCS1L, BDH2, BDNF-AS, BET1L, BICD2, BIK, BIN1, BIRC2, BLM, BLOC1S2, BLOC1S4, BLOC1S5, BLOC1S5-TXNDC5, BLTP2, BMAL2,
BMP8A, BMS1, BMS1P4, BNIP3, BOD1L1, BOLA3, BOLA3-DT, BORA, BPGM, BPHL, BPNT1, BRCA1, BRCA2, BRCC3, BRD3, BRD8, BRF2, BRIP1, BRME1, BROX, BRWD1-AS1, BST2, BTBD2, BTBD6, BTBD8,
BTF3L4, BUB1B, BUD31, C10orf55, C10orf95, C11orf24, C11orf58, C11orf96, C12orf42, C12orf56, C14orf119, C14orf93, C15orf40, C16orf46, C16orf54, C16orf95, C19orf25, C19orf44, C19orf47, C19orf73, C1GALT1C1, C1orf159, C1orf21, C1orf56, C1orf74,
C1QL4, C1QTNF1, C1R, C1RL-AS1, C20orf96, C21orf58, C22orf23, C2CD2, C2CD3, C2CD4B, C2orf15, C2orf42, C2orf69, C2orf76, C3AR1, C3orf38, C3orf70, C3orf80, C4orf36, C4orf46, C5orf15, C5orf22, C5orf34, C5orf52, C6orf120,
C6orf62, C7orf25, C9orf163, CA12, CA13, CA2, CA5B, CAAP1, CABIN1, CABP1, CABYR, CACFD1, CACNA1G, CACNA2D2, CACNB4, CACTIN, CADM2, CALCOCO1, CALHM2, CALR3, CALY, CAMKK1, CAMKMT, CAMSAP1, CAMTA1,
CAND2, CANX, CAPN10, CAPN15, CAPN5, CAPRIN2, CAPS2, CAPZA2, CARHSP1, CARM1, CARMIL1, CASKIN1, CASP8AP2, CASTOR3P, CAV2, CBFA2T2, CBR4, CBX2, CBY1, CC2D1A, CC2D2A, CC2D2B, CCAR1, CCDC112, CCDC121,
CCDC122, CCDC124, CCDC13, CCDC134, CCDC138, CCDC14, CCDC144BP, CCDC15, CCDC150, CCDC152, CCDC163, CCDC167, CCDC169, CCDC169-SOHLH2, CCDC170, CCDC171, CCDC180, CCDC181, CCDC184, CCDC24, CCDC28A, CCDC34, CCDC39, CCDC62, CCDC74A,
CCDC74B, CCDC82, CCDC83, CCDC85B, CCDC87, CCKBR, CCL27, CCL5, CCN2, CCNA2, CCNB2, CCNE2, CCNF, CCNG2, CCNJ, CCNL2, CCPG1, CCS, CCT2, CCT6A, CCT6A2P, CCT6B, CCT7, CD2BP2, CD302,
CD40, CD99L2, CDADC1, CDAN1, CDC123, CDC14B, CDC16, CDC20, CDC23, CDC25A, CDC27, CDC42BPB, CDC42BPG, CDC42EP2, CDC6, CDCA2, CDCP1, CDH23, CDH24, CDHR1, CDIN1, CDK1, CDK10, CDK11A, CDK11B,
CDK2, CDK5RAP1, CDK5RAP2, CDK5RAP3, CDK7, CDK8, CDKAL1, CDKL2, CDKL5, CDKN2B, CDKN2B-AS1, CDPF1, CDT1, CEACAM1, CELSR2, CENPA, CENPB, CENPBD1P, CENPE, CENPF, CENPH, CENPK, CENPL, CENPO, CENPP,
CENPQ, CENPS, CENPS-CORT, CENPW, CEP104, CEP112, CEP126, CEP131, CEP135, CEP152, CEP162, CEP164, CEP170B, CEP19, CEP20, CEP250, CEP290, CEP295, CEP44, CEP55, CEP63, CEP70, CEP76, CEP78, CEP89,
CERCAM, CERS5, CETN3, CETN4P, CFAP206, CFAP20DC, CFAP210, CFAP263, CFAP276, CFAP299, CFAP36, CFAP410, CFAP43, CFAP52, CFAP57, CFAP61, CFAP69, CFAP90, CFAP92, CFDP1, CGGBP1, CGRRF1, CHAD, CHAF1B, CHAMP1,
CHCHD1, CHCHD6, CHCHD7, CHD6, CHD8, CHD9, CHFR, CHIC1, CHKA, CHKB, CHKB-CPT1B, CHLSN, CHM, CHMP1A, CHMP1B, CHMP2B, CHN1, CHPT1, CHRNA5, CHST10, CHST14, CHST2, CHST3, CHSY3, CHTF18,
CHTF8, CHUK, CHURC1, CHURC1-FNTB, CIAPIN1, CIB2, CIDEB, CIDECP1, CIMIP5, CIMIP6, CINP, CIP2A, CIPC, CIRSR, CISD2, CIT, CITED1, CITED4, CKAP5, CKS2, CLBA1, CLCN5, CLCN7, CLDN12, CLGN,
CLIC4, CLIP2, CLIP4, CLMN, CLN8, CLP1, CLPTM1L, CLU, CLYBL, CMAS, CMC1, CMPK1, CMSS1, CMTM2, CMTM4, CMTM8, CNEP1R1, CNKSR2, CNKSR3, CNNM2, CNOT10, CNOT4, CNOT7, CNP, CNPPD1,
CNPY1, CNPY4, CNTD1, CNTFR, COA3, COA4, COA5, COBLL1, COG1, COG6, COG8, COL12A1, COL25A1, COL27A1, COL4A3, COL4A4, COL6A1, COL6A2, COL6A4P1, COLGALT1, COMMD10, COMMD2, COMMD3, COMMD3-BMI1, COMMD4,
COMMD6, COMMD8, COMMD9, COPB1, COPE, COPG1, COPG2, COPRS, COPS4, COPS6, COPS7A, COPS8, COPZ1, COQ2, COQ4, COQ5, COQ6, COQ8A, COQ8B, COQ9, CORIN, CORO2A, CORO2B, COX10, COX14,
COX16, COX17, COX19, COX7A2, COXFA4L3, CPEB1, CPEB3, CPEB4, CPED1, CPLANE1, CPNE2, CPNE8, CPOX, CPSF2, CPSF3, CPSF4, CPSF7, CPTP, CPXM1, CR1L, CRABP2, CRACDL, CRADD, CRAT, CRB3,
CREBRF, CREG1, CREG2, CRELD1, CRIM1, CRIP3, CRIPT, CROT, CRPPA, CRTC1, CRY2, CRYBA2, CRYL1, CSNK1G1, CSRP1, CSRP2, CSTF2, CSTF2T, CSTPP1, CTDSP1, CTDSPL2, CTH, CTHRC1, CTNNAL1, CTNNBIP1,
CTNNBL1, CTNS, CTSF, CTSL, CTSO, CTTN, CTTNBP2NL, CTU1, CTXN1, CUTC, CUX1, CWC15, CWC22, CWC25, CXCL3, CXorf58, CXXC4, CYB561, CYB561A3, CYB5A, CYB5B, CYB5D1, CYB5R1, CYBA, CYCS,
CYFIP1, CYP2J2, CYP2U1, CYP39A1, CYP46A1, CYP4F22, CYP4V2, CYP51A1, CYP7B1, CYRIA, CYRIB, CYSTM1, CYTH2, D2HGDH, DAAM1, DACT1, DACT3, DAGLA, DAGLB, DAPK2, DARS2, DAW1, DBF4B, DBI, DBT,
DCAF11, DCAF17, DCAF4, DCAF6, DCAKD, DCBLD2, DCDC1, DCLK2, DCLRE1A, DCPH1, DCTD, DCTN4, DCTN5, DCTN6, DCTPP1, DCUN1D1, DDA1, DDB1, DDIT4L, DDOST, DDX1, DDX11, DDX11L2, DDX12P, DDX20,
DDX31, DDX49, DDX50, DDX52, DDX54, DDX55, DDX59, DDX60, DDX60L, DECR2, DEF8, DEGS1, DEGS2, DEMA1, DENND11, DENND2C, DENND5B, DENND6A, DENND6B, DEPDC1, DEPDC1B, DEPDC7, DERA, DERL2, DERL3,
DESI1, DET1, DFFB, DGAT2, DGCR6, DGKA, DGKD, DGKZ, DHCR7, DHDDS, DHDH, DHFR, DHFR2, DHODH, DHPS, DHRS12, DHRS3, DHRS4L1, DHRS4L2, DHRSX, DHTKD1, DHX35, DHX40, DHX57, DIP2A,
DIS3, DIS3L, DISP1, DLAT, DLG5, DLGAP5, DLL3, DLL4, DLX3, DMAC2L, DMC1, DMRTA2, DMXL1, DMXL2, DNAAF11, DNAAF3, DNAAF4-CCPG1, DNAAF9, DNAH10, DNAH6, DNAH7, DNAI7, DNAJB2, DNAJB9, DNAJC10,
DNAJC14, DNAJC15, DNAJC17, DNAJC24, DNAJC25, DNAJC25-GNG10, DNAJC27, DNAJC27-AS1, DNAJC28, DNAL1, DNAL4, DNASE1L1, DNER, DNLZ, DNM1, DNM3, DNMT3A, DNMT3B, DOC2A, DOC2B, DOCK8, DOCK9, DOK1, DOK4, DORIP1,
DPCD, DPH2, DPH6, DPM1, DPP3, DPP7, DPP9, DPY19L2, DPY19L2P2, DPY19L3, DPY19L4, DPY30, DPYSL2, DPYSL4, DPYSL5, DRAM1, DRAM2, DRC2, DRC9, DRG1, DRG2, DROSHA, DSCC1, DSN1, DTWD1,
DTWD2, DTX3, DTX4, DUS2, DUS3L, DUSP12, DUSP14, DUSP15, DUSP3, DUSP6, DUSP8, DXO, DYM, DYNC1LI1, DYNC2H1, DYNC2LI1, DYNLRB1, DYRK3, DYSF, DZIP1L, E2F1, E2F5, E2F6, E2F7, EAF2,
EARS2, EBF2, EBF4, EBP, ECH1, ECHDC1, ECHDC3, ECI1, EDA2R, EDAR, EDC3, EDEM2, EDEM3, EDF1, EDN1, EDRF1, EEF1DP3, EEF2KMT, EFCAB10, EFCAB6, EFCAB7, EFHC1, EFHD1, EFL1, EFNA1,
EFNB2, EFR3B, EHHADH, EID1, EID2, EID3, EIF1AY, EIF1B, EIF2AK2, EIF2AK4, EIF2B1, EIF2B3, EIF2B4, EIF2S1, EIF2S3, EIF3F, EIF3G, EIF4A3, EIF4E1B, EIF4E2, EIF4EBP2, EIF4ENIF1, EIF5A2, EIF6, ELAPOR1,
ELAPOR2, ELMO1, ELMOD2, ELMOD3, ELOF1, ELOVL3, ELOVL4, ELP1, EMC2, EMC4, EMC6, EMC7, EMG1, EML2, EML3, EML5, EML6, EMP1, EMP3, EMSY, EMX1, EN2, ENAH, ENDOD1, ENDOV,
ENKD1, ENOX1, ENPP2, ENPP5, ENTPD5, ENTPD7, EOGT, EP400, EPB41L4A, EPB41L5, EPC2, EPHA1, EPHA3, EPHB6, EPHX1, EPHX2, EPHX4, EPOP, EPS8, EPSTI1, ERAL1, ERBB3, ERC1, ERCC2, ERCC4,
ERCC6, ERCC6L, ERCC6L2-AS1, ERG28, ERGIC2, ERI1, ERICH6, ERLIN1, ERMAP, ERMARD, ERP44, ERRFI1, ERVFRD-1, ESAM, ESPL1, ESYT3, ETFA, ETFDH, ETNK2, ETV4, EVA1C, EVI5L, EXD2, EXD3, EXO1,
EXO5, EXOC1, EXOC3, EXOC3-AS1, EXOC7, EXOSC2, EXOSC3, EXOSC5, EXT2, EYA3, EZH1, F11R, F2R, F2RL1, F3, FAAP100, FAAP24, FABP3, FADS2, FADS3, FADS6, FAHD2A, FAIM2, FAM117B, FAM120A,
FAM124A, FAM131A, FAM131B, FAM135A, FAM151B, FAM153CP, FAM156A, FAM161A, FAM161B, FAM167A, FAM168A, FAM171A1, FAM171B, FAM174A, FAM185A, FAM201A, FAM20B, FAM216A, FAM217B, FAM218A, FAM219A, FAM221B, FAM222B, FAM227B, FAM229B,
FAM234A, FAM234B, FAM241B, FAM24B, FAM24B-CUZD1, FAM3A, FAM50B, FAM53A, FAM66B, FAM66C, FAM76A, FAM81A, FAM86B1, FAM86C1P, FAM86DP, FAM86EP, FANCA, FANCB, FANCC, FANCD2, FANCE, FANCF, FANCL, FANCM, FAR1,
FARS2, FASN, FASTKD2, FAT4, FBF1, FBLN5, FBLN7, FBXL18, FBXL19-AS1, FBXL20, FBXO10, FBXO16, FBXO17, FBXO2, FBXO21, FBXO22, FBXO25, FBXO3, FBXO30, FBXO4, FBXO41, FBXO47, FBXO48, FBXO8, FBXW4,
FCF1, FCHSD1, FCHSD2, FDX2, FDXACB1, FDXR, FERRY3, FGF22, FGF5, FGF8, FGFR4, FGGY, FGL2, FH, FHIP1A, FHIP1B, FHIP2B, FHIT, FICD, FIGNL1, FIRRM, FITM1, FKBP15, FKBP5, FKRP,
FKTN, FLCN, FLII, FLJ21408, FLJ30679, FLJ36777, FLJ37035, FLT3, FLT4, FLVCR2, FLYWCH2, FMC1, FMO5, FN1, FN3K, FNBP1L, FNDC11, FNDC4, FOS, FOXD1, FOXN3, FOXP1, FOXRED1, FPGT, FPGT-TNNI3K,
FRA10AC1, FRG1, FRG1BP, FRMD4B, FRMD6-AS1, FRY, FSAF1, FSD1, FSD1L, FSTL1, FTCDNL1, FTO, FTSJ3, FUBP3, FUCA1, FUNDC1, FUT4, FXYD7, FZD2, FZD4, FZD7, FZD9, G6PD, GAA, GAB1,
GAB2, GAL3ST4, GALE, GALNS, GALNT11, GALNT2, GALNT3, GANC, GAPDH, GAREM1, GAREM2, GART, GAS1, GAS2L3, GATA3, GATAD1, GATB, GATD3, GBP1P1, GBP4, GBX1, GCA, GCC1, GCFC2, GCSH,
GDAP1, GDAP2, GEMIN6, GEN1, GFER, GFM2, GFPT1, GFPT2, GGACT, GGH, GGN, GHITM, GID4, GIMAP4, GIMAP7, GIPR, GIT1, GJA3, GJC3, GKAP1, GLA, GLB1L2, GLCE, GLDC, GLI4,
GLMP, GLRX3, GLS2, GLT8D1, GLYCTK, GLYR1, GMDS, GMEB2, GMPPB, GMPR, GMPR2, GNA12, GNAI3, GNAZ, GNB1, GNB1L, GNB4, GNG12, GNG3, GNG7, GNMT, GNPAT, GNPDA2, GNPNAT1, GNPTG,
GNRHR2, GNS, GOLGA1, GOLGB1, GOLIM4, GOLM2, GOLPH3L, GOLT1A, GON7, GORASP1, GOSR1, GOT1, GPAM, GPAT3, GPATCH2, GPATCH4, GPBP1L1, GPC1, GPC2, GPER1, GPHRA, GPHRB, GPKOW, GPN3, GPR132,
GPR153, GPR157, GPR160, GPR162, GPR180, GPR19, GPR27, GPR3, GPR63, GPRC5A, GPRC5B, GPRC5C, GPS1, GPSM2, GPT2, GRAMD1C, GRAMD2A, GRK3, GRK4, GRK5, GRM8, GRWD1, GSC, GSC2, GSN,
GSS, GSTCD, GSTM1, GSTP1, GSTT1, GSTZ1, GTF2A2, GTF2F1, GTF2F2, GTF2H1, GTF2H3, GTF2IRD1, GTF3C1, GTF3C2, GTF3C4, GTF3C5, GTF3C6, GTSE1, GTSE1-DT, GUSBP1, GUSBP2, GUSBP4, GXYLT1, GYS1, H2AC11,
H2AC14, H2AC15, H2AC16, H2AC20, H2AC8, H2BC11, H2BC14, H2BC18, H2BC21, H2BC26, H2BC5, H2BC6, H2BC8, H2BC9, H4C3, H4C5, H4C8, H6PD, HAAO, HACD1, HACD3, HACE1, HADH, HADHA, HADHB,
HAPLN3, HARS2, HAS3, HASPIN, HAT1, HAUS2, HAUS4, HBM, HCCS, HCFC2, HCG11, HCG4, HCK, HDAC11, HDAC3, HDAC6, HDAC8, HDGFL3, HDHD2, HDLBP, HDX, HEATR5A, HEATR6, HEBP1, HEBP2,
HECTD1, HECTD2, HECTD4, HELLS, HELQ, HELZ2, HENMT1, HERC3, HERC5, HERC6, HES2, HES6, HEXA, HEXA-AS1, HEXIM2, HIBADH, HIGD1A, HIGD2B, HINT2, HINT3, HIRA, HJURP, HLCS, HLTF, HLX,
HMCES, HMG20B, HMGA1, HMGCL, HMGCR, HMGN2, HMGN5, HMMR, HMOX1, HMSD, HNRNPA1L2, HNRNPH2, HOMER3, HOMEZ, HOOK3, HOXA4, HOXD1, HOXD9, HPCAL4, HPDL, HPGD, HPN, HPS5, HPSE, HRAS,
HROB, HS1BP3, HS3ST1, HSD11B1, HSD11B2, HSD17B12, HSD17B14, HSD17B4, HSD17B7, HSD17B7P2, HSD52, HSDL2, HSPA12A, HSPA13, HSPA14, HSPA2, HSPA4L, HSPBAP1, HSPBP1, HSPG2, HTATIP2, HTR7P1, HTT, HTT-AS, HUNK,
HYAL3, HYCC2, HYI, HYKK, HYPK, IBA57, IBTK, ICA1L, ICAM2, ICAM3, ICE1, IDE, IDH3A, IDH3B, IDNK, IDUA, IFI27L2, IFI35, IFI6, IFIT3, IFT172, IFT20, IFT22, IFT27, IFT43,
IFT52, IFT81, IFTAP, IGF1R, IGF2BP1, IGF2BP2, IGSF8, IGSF9, IK, IKBIP, IKBKB, IKBKE, IKZF3, IKZF5, IL13RA1, IL15, IL17D, IL2, IL36R, IL7, ILDR2, ILRUN, IMPA1, IMPA2, IMPDH1,
INA, INAFM1, INF2, ING2, ING3, ING4, ING5, INGX, INIP, INKA1, INKA2, INO80, INPP1, INPP4B, INPP5B, INSM2, INTS10, INTS11, INTS12, INTS3, INTS4, INTS5, INTS8, INTS9, INTU,
INVS, IP6K1, IPMK, IPPK, IQCB1, IQGAP3, IRAK1, IRAK1BP1, IRAK2, IRAK3, IRF1, IRF2, IRGQ, IRS2, ISCA2, ISM2, ISOC2, IST1, ISY1, ISY1-RAB43, ITCH, ITGA1, ITGA2, ITGAL, ITGAX,
ITGB1BP1, ITGB2, ITGB3BP, ITGB4, ITGB5, ITGB8, ITM2C, ITPKA, ITPKC, ITSN1, JAK2, JAK3, JAKMIP1, JDP2, JHY, JMJD1C, JOSD2, JPH1, JPX, JRK, JRKL, JUP, KANK1, KANSL1L, KAT5,
KAT7, KATNAL1, KATNAL2, KATNB1, KATNBL1, KATNIP, KAZALD1, KBTBD11, KBTBD3, KBTBD4, KCNA6, KCNC4, KCNG3, KCNH3, KCNJ10, KCNJ11, KCNJ4, KCNJ5-AS1, KCNMB4, KCNQ1OT1, KCNQ3, KCNQ5, KCNS3, KCTD10, KCTD11,
KCTD13, KCTD21, KCTD3, KCTD5, KCTD9, KDELR3, KDF1, KDM2A, KDM4D, KDM5D, KDM7A, KHDRBS3, KHK, KHNYN, KIAA0319, KIAA0319L, KIAA0825, KIAA0930, KIAA1143, KIAA1328, KIAA1586, KIAA1958, KICS2, KIF13A, KIF15,
KIF18B, KIF19, KIF1A, KIF1B, KIF20A, KIF20B, KIF23, KIF26A, KIF26B, KIF27, KIF4A, KIF5A, KIF9, KIFAP3, KIFBP, KIFC3, KIZ, KLC4, KLF11, KLF15, KLF3, KLF4, KLHDC10, KLHDC3, KLHDC4,
KLHDC9, KLHL18, KLHL20, KLHL22, KLHL23, KLHL26, KLHL32, KLHL34, KLHL8, KLRG2, KMO, KMT2E, KPNA5, KPTN, KRABD3, KRABD4, KREMEN1, KRT19, KRT8, L2HGDH, LAMA3, LAMA5, LAMC1, LAMTOR4, LARP1B,
LARS2, LATS2, LCA5, LCMT1, LCMT2, LCOR, LCORL, LDAH, LDLRAD4, LDOC1, LENG9, LEPROTL1, LETMD1, LGALS17A, LGALS3BP, LGALS8-AS1, LGALSL, LHFPL1, LHFPL2, LHFPL6, LIG1, LIMA1, LIMK1, LIMS1, LIN52,
LIN7B, LIN7C, LIN9, LINC00115, LINC00173, LINC00240, LINC00265, LINC00336, LINC00467, LINC00574, LINC00612, LINC00852, LINC01816, LINC02913, LIPA, LIPT1, LLGL1, LLPH, LMBRD1, LMBRD2, LMF1, LMF2, LMLN, LMTK2, LNPEP,
LNPK, LNX2, LOC100129361, LOC100129518, LOC100130093, LOC100130298, LOC100130451, LOC100130950, LOC100131347, LOC100131655, LOC100132352, LOC100132891, LOC100133091, LOC100134868, LOC100270746, LOC100270804, LOC100272217, LOC100287015, LOC100287944, LOC100288069, LOC100288181, LOC100288911, LOC100288974, LOC100289230, LOC100289361,
LOC100289561, LOC100294362, LOC100379224, LOC100499484, LOC100499489, LOC100505715, LOC100506023, LOC100506368, LOC100506469, LOC100507053, LOC100507250, LOC100507346, LOC100507373, LOC100507462, LOC100507557, LOC100507634, LOC100630923, LOC143666, LOC145783, LOC148413, LOC148709, LOC220729, LOC283683, LOC284798, LOC285074,
LOC285626, LOC339529, LOC339803, LOC344967, LOC375196, LOC389705, LOC391322, LOC399815, LOC439994, LOC440461, LOC441242, LOC554206, LOC642846, LOC643387, LOC643923, LOC645513, LOC646762, LOC652276, LOC727710, LOC728024, LOC728084, LOC728323, LOC728613, LOC728752, LOC729506,
LOXL1, LPAR2, LPAR3, LPCAT3, LPGAT1, LRAT, LRFN3, LRGUK, LRP11, LRP5, LRP6, LRR1, LRRC1, LRRC10B, LRRC23, LRRC27, LRRC28, LRRC3, LRRC32, LRRC34, LRRC4, LRRC40, LRRC41, LRRC42, LRRC45,
LRRC47, LRRC49, LRRC57, LRRC75A, LRRC75B, LRRC8D, LRRCC1, LRRFIP1, LRRFIP2, LRRIQ3, LRRK1, LRRK2, LSM1, LSP1, LSR, LTBP1, LTBP2, LURAP1, LXN, LY75, LY75-CD302, LYN, LYRM2, LYRM4, LYSMD1,
LZTFL1, MACF1, MACIR, MACROD1, MAD2L1, MAF1, MAGED1, MAGEH1, MAK, MAL2, MAML1, MAN2B2, MAN2C1, MANBA, MANBAL, MANEA, MANEAL, MANSC1, MAP2, MAP2K2, MAP3K10, MAP3K21, MAP3K6, MAP3K9, MAP4K1,
MAP6, MAP6D1, MAPDA, MAPK11, MAPK1IP1L, MAPK3, MAPK8IP1, MAPK9, MAPKAP1, MAPKAPK2, MAPKAPK5, MAPKBP1, MAPRE3, MARCHF2, MARCHF3, MARCHF5, MARCKS, MARK1, MARK4, MARVELD1, MARVELD2, MARVELD3, MAST2, MAST4, MASTL,
MATCAP1, MATK, MATN2, MATN3, MAX, MBD3, MBIP, MBLAC2, MBOAT2, MBTPS2, MCCC1, MCF2L, MCIDAS, MCM2, MCM3, MIMS2, MINDY4, MIR646HG, MIX23, MOSMO, MRM2, MRNIP, MRPL58, MTRES1, NAXE,
NIPSNAP2, NOPCHAP1, ODAD2, ODR4, PABIR1, PAK6-AS1, PATJ, PAXX, PEAK3, PEX39, PHAF1, PHETA1, PHF24, PIMREG, PLPPR5, POFUT3, POLR1G, POPDC1, PPP3CA-DT, PRDM10-DT, PRORP, PRXL2A, PRXL2B, PRXL2C, PSMA3-AS1,
PUDP, PUM3, QNG1, QTGAL, RACK1, RAMAC, REX1BD, RHEX, RIDA, RIPOR2, RMP64, RNF32-DT, RTL10, RTL6, RTL8A, RUBCNL, RUSF1, SACK1F, SAMTOR, SANBR, SELENOI, SGF29, SIRAL1, SIRAL2, SLC71A1,
SLC71A2, SLC71A3P, SLF1, SMIM26, SMIM29, SPACA9, SPINDOC, SPRING1, SVBP, TASOR2, TEDC2, TENT5A, TENT5B, TIMM29, TLCD3A, TMEM250, TMEM94, TOP6BL, TSLIG3A, USF3, UTP25, UTP4, VCF2, VPS26C, VPS35L,
VPS50, WASHC2A, WASHC2C, XTBD1, YJU2, YJU2B, ZBED11, ZBED8L, ZFTA, ZNG1B

Set: H3K4me3_CD4+ CD25- IL17+ PMA-Ionomcyin stimulated Th17 Primary Cells
